Calcipotriene-Down Sars-Cov-2-S7-1
Homo sapiens, Enrichr library Enrichr Users Contributed Lists 2020

Set type: gene lists contributed by users
Resource: https://maayanlab.cloud/Enrichr

Up-regulated or higher (32):
TWF2 NOB1 BAK1 SIVA1 COPE CEBPD KRT8 RHOC JUNB PTGES2 SYNGR2 OSBPL10 TGM2 GSDMD NINJ1 NFKBIA ASL MIIP BHLHE40 AURKAIP1 LAMB2 ELFN1 CYBA SFN KRT19
BCL3 ICAM1 CDC42EP1 ZDHHC12 IRF3 LRRC61 VTN
